Organism: Homo sapiens
Source: Enrichr library Jensen COMPARTMENTS
Set type: proteins located in a subcellular compartment
Resource: http://compartments.jensenlab.org/

Genes (20):
APOE, AVP, BMP2, COL1A1, COL3A1, CTSL, ELN, FGF2, FGF7, MMD, MMP1, MMP2, MPZ, PCNX2, TAGLN, THBS4, TIMP1, TIMP2, TJP1, VEGFA

Gene set: Collagen sheet
